# PD132789

Organism: Homo sapiens
Source: Probes & Drugs

Targets (5):
- KMT2A (lysine methyltransferase 2A): biochemical pActivity 4.45
- KDM4E (lysine demethylase 4E): biochemical pActivity 4.7
- CYP1A2 (cytochrome P450 family 1 subfamily A member 2): biochemical pActivity 4.6
- CYP2D6 (cytochrome P450 family 2 subfamily D member 6 (gene/pseudogene)): biochemical pActivity 5.5
- MEN1 (menin 1): biochemical pActivity 4.45
